Set: AARD
Species: Homo sapiens
Database: Harmonizome dataset Pathway Commons Protein-Protein Interactions
Description: alanine and arginine rich domain containing protein.  (NCBI Entrez Gene Database, 441376)
Link: http://www.ncbi.nlm.nih.gov/gene/441376
Set type: interacting protein
Association: protein-protein associations from low-throughput or high-throughput protein-protein interaction data
Measurement: association by data aggregation

Genes (81):
- ALYREF (Aly/REF export factor)
- AZU1 (azurocidin 1)
- BANF1 (barrier to autointegration nuclear assembly factor 1)
- CGGBP1 (CGG triplet repeat binding protein 1)
- CIRBP (cold inducible RNA binding protein)
- CMSS1 (cms1 ribosomal small subunit homolog)
- CNBP (CCHC-type zinc finger nucleic acid binding protein)
- CTSG (cathepsin G)
- DDX21 (DExD-box helicase 21)
- DNAJC9 (DnaJ heat shock protein family (Hsp40) member C9)
- FYTTD1 (forty-two-three domain containing 1)
- G3BP1 (G3BP stress granule assembly factor 1)
- G3BP2 (G3BP stress granule assembly factor 2)
- GTF2I (general transcription factor IIi)
- H1-10 (H1.10 linker histone)
- H1-2 (H1.2 linker histone, cluster member)
- H1-5 (H1.5 linker histone, cluster member)
- H4C6 (H4 clustered histone 6)
- HMGB1 (high mobility group box 1)
- HMGB2 (high mobility group box 2)
- HNRNPC (heterogeneous nuclear ribonucleoprotein C)
- HNRNPD (heterogeneous nuclear ribonucleoprotein D)
- HNRNPDL (heterogeneous nuclear ribonucleoprotein D like)
- HNRNPR (heterogeneous nuclear ribonucleoprotein R)
- HNRNPU (heterogeneous nuclear ribonucleoprotein U)
- HSPA8 (heat shock protein family A (Hsp70) member 8)
- IGF2BP3 (insulin like growth factor 2 mRNA binding protein 3)
- LIG3 (DNA ligase 3)
- LYZ (lysozyme)
- MNDA (myeloid cell nuclear differentiation antigen)
- MPG (N-methylpurine DNA glycosylase)
- MSH2 (mutS homolog 2)
- NUCLEOLIN (nucleolin multifunctional protein)
- PARP1 (poly(ADP-ribose) polymerase 1)
- POLR1C (RNA polymerase I and III subunit C)
- POLR3A (RNA polymerase III subunit A)
- POLR3C (RNA polymerase III subunit C)
- POLR3F (RNA polymerase III subunit F)
- PRKDC (protein kinase, DNA-activated, catalytic subunit)
- RALY (RALY heterogeneous nuclear ribonucleoprotein)
- RBM14 (RNA binding motif protein 14)
- RBM28 (RNA binding motif protein 28)
- RBM3 (RNA binding motif protein 3)
- RBMS1 (RNA binding motif single stranded interacting protein 1)
- RBMX (RNA binding motif protein X-linked)
- RECQL (RecQ like helicase)
- RFC1 (replication factor C subunit 1)
- RFC2 (replication factor C subunit 2)
- RFC3 (replication factor C subunit 3)
- RFC4 (replication factor C subunit 4)
- RFC5 (replication factor C subunit 5)
- RNASE3 (ribonuclease A family member 3)
- RPA1 (replication protein A1)
- RPA2 (replication protein A2)
- RPA3 (replication protein A3)
- RPL22 (ribosomal protein L22)
- RPL31 (ribosomal protein L31)
- RPS10 (ribosomal protein S10)
- RPS24 (ribosomal protein S24)
- RPS25 (ribosomal protein S25)
- RPS3 (ribosomal protein S3)
- RPS4X (ribosomal protein S4 X-linked)
- RPS6 (ribosomal protein S6)
- RPS7 (ribosomal protein S7)
- RSL1D1 (ribosomal L1 domain containing 1)
- SNRPA1 (small nuclear ribonucleoprotein polypeptide A')
- SNRPD2 (small nuclear ribonucleoprotein D2 polypeptide)
- SRP14 (signal recognition particle 14)
- SRP9 (signal recognition particle 9)
- SRSF2 (serine and arginine rich splicing factor 2)
- SRSF3 (serine and arginine rich splicing factor 3)
- SRSF5 (serine and arginine rich splicing factor 5)
- SSB (small RNA binding exonuclease protection factor La)
- SSBP1 (single stranded DNA binding protein 1)
- SUB1 (SUB1 regulator of transcription)
- TFAM (transcription factor A, mitochondrial)
- TOP1 (DNA topoisomerase I)
- USP10 (ubiquitin specific peptidase 10)
- XRCC5 (X-ray repair cross complementing 5)
- XRCC6 (X-ray repair cross complementing 6)
- YBX1 (Y-box binding protein 1)
